microRNA set: DNA Damage Response
Species: Homo sapiens
Database: miEAA, TAM Function precursor

microRNAs (16):
- hsa-mir-130a
- hsa-mir-143
- hsa-mir-146a
- hsa-mir-15a
- hsa-mir-15b
- hsa-mir-16-1
- hsa-mir-16-2
- hsa-mir-18a
- hsa-mir-18b
- hsa-mir-196a-2
- hsa-mir-23a
- hsa-mir-27a
- hsa-mir-34a
- hsa-mir-34b
- hsa-mir-34c
- hsa-mir-452
